Organism: Homo sapiens
Source: Rat Genome Database disease ontology annotations
Evidence codes: IAGP association of genotype and phenotype

Genes annotated directly (18):
- KCTD7 (potassium channel tetramerization domain containing 7): IAGP from ClinVar PMID:22606975; IAGP from ClinVar PMID:25741868
- SIN3A (SIN3 transcription regulator family member A): IAGP from ClinVar PMID:25741868
- DPYD (dihydropyrimidine dehydrogenase): IAGP from ClinVar PMID:10071185
- PIEZO2 (piezo type mechanosensitive ion channel component 2): IAGP from ClinVar
- SPTAN1 (spectrin alpha, non-erythrocytic 1): IAGP from ClinVar PMID:25741868
- DDX3X (DEAD-box helicase 3 X-linked): IAGP from ClinVar PMID:25741868
- MRTFB (myocardin related transcription factor B): IAGP from ClinVar PMID:37013900
- TRIO (trio Rho guanine nucleotide exchange factor): IAGP from ClinVar PMID:25741868
- CAMK2A (calcium/calmodulin dependent protein kinase II alpha): IAGP from ClinVar
- DNASE1L3 (deoxyribonuclease 1L3): IAGP from ClinVar PMID:25741868
- ASH1L (ASH1 like histone lysine methyltransferase): IAGP from ClinVar
- SMC1A (structural maintenance of chromosomes 1A): IAGP from ClinVar PMID:20635401
- ACTG1 (actin gamma 1): IAGP from ClinVar PMID:25741868
- EFEMP1 (EGF-like fibulin extracellular matrix protein 1): IAGP from ClinVar PMID:28492532
- WWC3 (WWC family member 3): IAGP from ClinVar PMID:25741868
- ZFYVE26 (zinc finger FYVE-type containing 26): IAGP from ClinVar PMID:25741868
- CREBBP (CREB binding lysine acetyltransferase): IAGP from ClinVar PMID:25741868
- OFD1 (OFD1 centriole and centriolar satellite protein): IAGP from ClinVar PMID:25741868

Further genes annotated to more specific terms (1):
ERF

Disease: Hallux Valgus
Lateral displacement of the great toe (HALLUX), producing deformity of the first METATARSOPHALANGEAL JOINT with callous, bursa, or bunion formation over the bony prominence.
Identifier: DOID:9008589
Synonyms: Hallux Abductovalgus
Parent terms: is a Foot Deformities
Child terms with annotated genes: CHITAYAT SYNDROME (1)
